Organism: Homo sapiens
Source: Human Protein Atlas (part 1 of 2)

Genes (947):
- AADAC: (group enriched, 227.7 nTPM)
- ABCB1: (tissue enhanced, 66.6 nTPM)
- ABCC2: (tissue enhanced, 37.9 nTPM)
- ABCG2: (tissue enhanced, 83.2 nTPM)
- ABCG5: (group enriched, 45.0 nTPM)
- ABCG8 (ATP binding cassette subfamily G member 8): (group enriched, 29.6 nTPM)
- ABHD17C: (tissue enhanced, 61.2 nTPM)
- ABHD3: (tissue enhanced, 61.7 nTPM)
- AC141272.1: (group enriched, 89.0 nTPM)
- AC233755.2: (tissue enhanced, 93.5 nTPM)
- ACAP1: (tissue enhanced, 40.5 nTPM)
- ACE: (tissue enhanced, 249.7 nTPM)
- ACE2: (tissue enhanced, 230.5 nTPM)
- ACKR4: (tissue enhanced, 14.8 nTPM)
- ACOT11: (tissue enhanced, 32.2 nTPM)
- ACSL5: (tissue enhanced, 405.8 nTPM)
- ACTG2: (tissue enhanced, 8437.2 nTPM)
- ACY1: (group enriched, 170.7 nTPM)
- ACY3: (group enriched, 73.0 nTPM)
- ADA: (group enriched, 454.0 nTPM)
- ADAMDEC1: (tissue enriched, 400.1 nTPM)
- ADGRG4: (tissue enhanced, 2.3 nTPM)
- ADGRG5: (group enriched, 3.7 nTPM)
- ADGRG7: (group enriched, 40.4 nTPM)
- ADH1C: (group enriched, 562.7 nTPM)
- ADTRP: (tissue enhanced, 92.7 nTPM)
- AGR2: (tissue enhanced, 1148.3 nTPM)
- AGR3: (tissue enhanced, 223.5 nTPM)
- AHCYL2 (adenosylhomocysteinase like 2): (tissue enhanced, 166.5 nTPM)
- AIM2: (tissue enhanced, 15.7 nTPM)
- AKR1B10: (tissue enhanced, 577.8 nTPM)
- AKR1C3: (tissue enhanced, 415.2 nTPM)
- AKR7A3 (aldo-keto reductase family 7 member A3): (tissue enhanced, 234.0 nTPM)
- AKR7L: (group enriched, 58.4 nTPM)
- ALDOB (aldolase, fructose-bisphosphate B): (group enriched, 5987.0 nTPM)
- ALPI: (tissue enriched, 133.1 nTPM)
- AMN: (group enriched, 86.9 nTPM)
- ANKRD40CL: (tissue enriched, 56.4 nTPM)
- ANKS4B: (group enriched, 11.9 nTPM)
- ANO7: (group enriched, 18.0 nTPM)
- ANO9 (anoctamin 9): (tissue enhanced, 32.2 nTPM)
- ANPEP: (group enriched, 2245.0 nTPM)
- ANXA13: (tissue enhanced, 275.9 nTPM)
- AOC1: (group enriched, 214.1 nTPM)
- APOA4: (tissue enriched, 2929.9 nTPM)
- APOB: (group enriched, 286.7 nTPM)
- APOBEC1: (tissue enriched, 27.3 nTPM)
- APOBEC3B (apolipoprotein B mRNA editing enzyme catalytic subunit 3B): (tissue enhanced, 11.3 nTPM)
- APOBR: (group enriched, 24.9 nTPM)
- AQP10: (tissue enriched, 64.5 nTPM)
- AQP11: (tissue enhanced, 27.0 nTPM)
- AQP8: (group enriched, 309.2 nTPM)
- ARHGAP45: (group enriched, 49.3 nTPM)
- ARHGEF16: (tissue enhanced, 41.4 nTPM)
- ARL14: (tissue enhanced, 48.2 nTPM)
- ASAH2: (tissue enriched, 73.7 nTPM)
- ASAH2B: (tissue enhanced, 13.8 nTPM)
- ASCL2: (tissue enhanced, 6.5 nTPM)
- ASIC5: (tissue enriched, 2.2 nTPM)
- ATOH1: (tissue enriched, 18.9 nTPM)
- ATP10B: (tissue enhanced, 42.9 nTPM)
- ATP2C2: (tissue enhanced, 35.1 nTPM)
- ATP7B: (tissue enhanced, 10.0 nTPM)
- ATP8B1 (ATPase phospholipid transporting 8B1): (tissue enhanced, 71.4 nTPM)
- B3GALT5: (tissue enriched, 42.8 nTPM)
- B3GNT3 (UDP-GlcNAc:betaGal beta-1,3-N-acetylglucosaminyltransferase 3): (tissue enhanced, 41.3 nTPM)
- B3GNT6: (group enriched, 20.4 nTPM)
- B3GNT7: (tissue enhanced, 66.9 nTPM)
- B3GNT8: (tissue enhanced, 18.6 nTPM)
- B4GALNT2: (tissue enhanced, 31.4 nTPM)
- BAIAP2L2: (group enriched, 92.8 nTPM)
- BCL2L14: (tissue enhanced, 14.5 nTPM)
- BCL2L15: (tissue enhanced, 40.7 nTPM)
- BCO1: (tissue enhanced, 13.7 nTPM)
- BEST2: (group enriched, 42.7 nTPM)
- BEST4: (group enriched, 20.8 nTPM)
- BGLAP: (group enriched, 17.8 nTPM)
- BIRC3: (tissue enhanced, 83.8 nTPM)
- BLK: (group enriched, 40.2 nTPM)
- BMP3: (tissue enhanced, 8.3 nTPM)
- BNIP5: (tissue enriched, 23.2 nTPM)
- BRI3BP: (tissue enhanced, 19.6 nTPM)
- BRINP3: (tissue enhanced, 16.8 nTPM)
- BST1: (group enriched, 45.7 nTPM)
- BTC: (tissue enhanced, 24.8 nTPM)
- BTNL3: (tissue enriched, 108.6 nTPM)
- BTNL8: (tissue enriched, 112.1 nTPM)
- C11orf86: (tissue enriched, 64.8 nTPM)
- C17orf78: (tissue enriched, 120.0 nTPM)
- C1orf115: (tissue enhanced, 113.9 nTPM)
- C1orf210: (tissue enhanced, 41.2 nTPM)
- C1QTNF12: (tissue enhanced, 6.4 nTPM)
- C3orf80 (chromosome 3 open reading frame 80): (group enriched, 7.2 nTPM)
- C3orf85: (tissue enhanced, 66.4 nTPM)
- C9orf152 (chromosome 9 open reading frame 152): (tissue enhanced, 39.1 nTPM)
- CA1: (group enriched, 1982.3 nTPM)
- CA13: (tissue enhanced, 13.8 nTPM)
- CA2: (tissue enhanced, 644.2 nTPM)
- CA4: (tissue enhanced, 247.2 nTPM)
- CA7: (tissue enriched, 53.4 nTPM)
- CACNA1C: (tissue enhanced, 25.0 nTPM)
- CACNA1H: (tissue enhanced, 103.4 nTPM)
- CALML4 (calmodulin like 4): (tissue enhanced, 36.3 nTPM)
- CAPN13: (tissue enhanced, 27.5 nTPM)
- CAPN5: (tissue enhanced, 57.2 nTPM)
- CAPN9: (tissue enhanced, 20.8 nTPM)
- CARD10: (tissue enhanced, 33.8 nTPM)
- CARD11: (tissue enhanced, 17.3 nTPM)
- CARMIL2: (tissue enhanced, 12.7 nTPM)
- CASP1 (caspase 1): (tissue enhanced, 122.0 nTPM)
- CASP5: (group enriched, 15.8 nTPM)
- CASP6: (tissue enhanced, 38.1 nTPM)
- CBLC: (tissue enhanced, 47.9 nTPM)
- CBR1 (carbonyl reductase 1): (tissue enhanced, 549.2 nTPM)
- CCDC68: (tissue enhanced, 23.3 nTPM)
- CCK: (group enriched, 108.7 nTPM)
- CCL1: (group enriched, 2.1 nTPM)
- CCL11: (tissue enhanced, 42.9 nTPM)
- CCL13: (tissue enhanced, 30.8 nTPM)
- CCL15: (group enriched, 77.7 nTPM)
- CCL24: (group enriched, 66.6 nTPM)
- CCL25 (C-C motif chemokine ligand 25): (group enriched, 547.3 nTPM)
- CCNI2: (tissue enhanced, 3.4 nTPM)
- CCR3 (C-C motif chemokine receptor 3): (tissue enhanced, 2.4 nTPM)
- CCR7 (C-C motif chemokine receptor 7): (tissue enhanced, 19.7 nTPM)
- CD101: (tissue enhanced, 5.9 nTPM)
- CD160: (group enriched, 4.4 nTPM)
- CD163L1: (tissue enhanced, 20.6 nTPM)
- CD177: (tissue enhanced, 154.8 nTPM)
- CD19: (group enriched, 31.2 nTPM)
- CD1D: (tissue enhanced, 9.6 nTPM)
- CD27: (group enriched, 36.5 nTPM)
- CD37 (CD37 molecule): (tissue enhanced, 112.2 nTPM)
- CD6: (tissue enhanced, 12.6 nTPM)
- CD79A (CD79a molecule): (group enriched, 157.7 nTPM)
- CDC42EP5: (tissue enhanced, 79.6 nTPM)
- CDCA7: (tissue enhanced, 26.5 nTPM)
- CDH17: (tissue enriched, 295.7 nTPM)
- CDH19: (group enriched, 18.6 nTPM)
- CDHR2: (tissue enriched, 253.8 nTPM)
- CDHR5: (group enriched, 296.9 nTPM)
- CDKN2B: (tissue enhanced, 29.1 nTPM)
- CDX1: (tissue enriched, 93.3 nTPM)
- CDX2: (tissue enriched, 45.1 nTPM)
- CEACAM1 (CEA cell adhesion molecule 1): (tissue enhanced, 230.9 nTPM)
- CEACAM18: (tissue enriched, 21.4 nTPM)
- CEACAM20 (CEA cell adhesion molecule 20): (tissue enriched, 35.6 nTPM)
- CEACAM5: (tissue enriched, 920.3 nTPM)
- CEACAM6: (tissue enhanced, 206.9 nTPM)
- CEACAM7 (CEA cell adhesion molecule 7): (tissue enriched, 612.7 nTPM)
- CES2: (tissue enhanced, 661.6 nTPM)
- CES3: (tissue enhanced, 35.5 nTPM)
- CFTR: (tissue enhanced, 42.2 nTPM)
- CGN: (tissue enhanced, 53.1 nTPM)
- CHMP4C: (tissue enhanced, 39.4 nTPM)
- CHN2: (tissue enhanced, 72.2 nTPM)
- CHP2 (calcineurin like EF-hand protein 2): (group enriched, 286.9 nTPM)
- CHRM2: (tissue enhanced, 19.4 nTPM)
- CHRM4: (tissue enhanced, 5.8 nTPM)
- CHRNA7: (tissue enhanced, 9.1 nTPM)
- CHST5: (tissue enriched, 82.2 nTPM)
- CIDEB (cell death inducing DFFA like effector b): (tissue enhanced, 175.5 nTPM)
- CIST1: (tissue enhanced, 3.0 nTPM)
- CKB: (tissue enhanced, 1025.7 nTPM)
- CKMT1A: (tissue enhanced, 70.3 nTPM)
- CKMT1B: (tissue enhanced, 75.6 nTPM)
- CLCA1: (tissue enriched, 1318.0 nTPM)
- CLCA4: (tissue enhanced, 241.9 nTPM)
- CLCN2: (tissue enhanced, 15.2 nTPM)
- CLDN15: (group enriched, 244.4 nTPM)
- CLDN23: (tissue enhanced, 15.4 nTPM)
- CLDN3: (tissue enhanced, 248.6 nTPM)
- CLDN4: (tissue enhanced, 265.3 nTPM)
- CLDN7: (tissue enhanced, 321.6 nTPM)
- CLDN8: (tissue enhanced, 47.8 nTPM)
- CLEC17A (C-type lectin domain containing 17A): (group enriched, 5.3 nTPM)
- CLRN3: (group enriched, 83.9 nTPM)
- CNGA3 (cyclic nucleotide gated channel subunit alpha 3): (tissue enhanced, 5.1 nTPM)
- CNN1: (tissue enhanced, 2743.0 nTPM)
- CNR2: (tissue enhanced, 3.1 nTPM)
- COL24A1: (tissue enhanced, 6.2 nTPM)
- CORO2A: (tissue enhanced, 33.0 nTPM)
- COXFA4L3: (tissue enriched, 866.5 nTPM)
- CPA6: (tissue enhanced, 2.2 nTPM)
- CPO: (tissue enriched, 105.3 nTPM)
- CRACD: (tissue enhanced, 18.2 nTPM)
- CRACR2A: (tissue enhanced, 12.7 nTPM)
- CREB3L3: (group enriched, 242.2 nTPM)
- CSRP1: (tissue enhanced, 2839.1 nTPM)
- CXCR3: (tissue enhanced, 6.0 nTPM)
- CXCR5: (tissue enhanced, 12.6 nTPM)
- CYP2C18: (tissue enhanced, 96.6 nTPM)
- CYP2J2 (cytochrome P450 family 2 subfamily J member 2): (group enriched, 78.5 nTPM)
- CYP2S1: (group enriched, 95.3 nTPM)
- CYP2W1: (group enriched, 5.8 nTPM)
- CYP3A5 (cytochrome P450 family 3 subfamily A member 5): (tissue enhanced, 167.3 nTPM)
- CYP4F11 (cytochrome P450 family 4 subfamily F member 11): (tissue enhanced, 22.4 nTPM)
- CYP4F12: (tissue enhanced, 39.1 nTPM)
- CYP4F2: (tissue enhanced, 75.6 nTPM)
- DAB1 (DAB adaptor protein 1): (tissue enhanced, 21.1 nTPM)
- DCHS2: (tissue enhanced, 1.0 nTPM)
- DDC: (tissue enhanced, 156.1 nTPM)
- DEFA5: (tissue enriched, 9025.0 nTPM)
- DEFA6: (tissue enriched, 4530.5 nTPM)
- DEGS2: (tissue enhanced, 32.8 nTPM)
- DENND1C: (tissue enhanced, 13.8 nTPM)
- DEPDC7: (group enriched, 27.3 nTPM)
- DES: (tissue enhanced, 4319.2 nTPM)
- DGAT1: (tissue enhanced, 41.8 nTPM)
- DHDH: (group enriched, 16.3 nTPM)
- DHRS11: (tissue enriched, 203.2 nTPM)
- DHRS9: (tissue enhanced, 66.0 nTPM)
- DKK4: (tissue enhanced, 2.3 nTPM)
- DMBT1: (group enriched, 1551.2 nTPM)
- DNASE1: (group enriched, 112.5 nTPM)
- DPEP1: (group enriched, 364.7 nTPM)
- DPP4: (tissue enhanced, 130.0 nTPM)
- DPT: (tissue enhanced, 431.1 nTPM)
- DQX1: (tissue enriched, 15.4 nTPM)
- DSG2: (tissue enhanced, 99.0 nTPM)
- DTL: (group enriched, 4.5 nTPM)
- EFNA2: (group enriched, 11.6 nTPM)
- ENPEP: (tissue enhanced, 154.1 nTPM)
- ENPP3: (tissue enhanced, 41.9 nTPM)
- ENPP7: (tissue enriched, 98.5 nTPM)
- ENSG00000255639: (tissue enhanced, 21.7 nTPM)
- ENSG00000259784: (tissue enhanced, 1.0 nTPM)
- ENSG00000262660: (tissue enhanced, 2.2 nTPM)
- ENSG00000267881: (tissue enriched, 3.1 nTPM)
- ENSG00000268465: (tissue enhanced, 1.1 nTPM)
- ENSG00000269590: (tissue enhanced, 1.1 nTPM)
- ENSG00000269711: (group enriched, 7.3 nTPM)
- ENSG00000275674: (tissue enhanced, 1.1 nTPM)
- ENSG00000278263: (tissue enhanced, 48.8 nTPM)
- ENSG00000285283: (tissue enhanced, 8.2 nTPM)
- ENSG00000285304: (tissue enhanced, 7.6 nTPM)
- ENSG00000285868: (tissue enriched, 6.5 nTPM)
- ENSG00000288636: (tissue enhanced, 1.2 nTPM)
- ENSG00000289491: (tissue enhanced, 1.7 nTPM)
- ENSG00000289692: (tissue enhanced, 18.1 nTPM)
- ENTPD5: (tissue enhanced, 100.7 nTPM)
- ENTPD7: (tissue enhanced, 13.8 nTPM)
- ENTPD8: (tissue enhanced, 26.0 nTPM)
- EPCAM: (tissue enhanced, 756.2 nTPM)
- EPHA10: (tissue enhanced, 12.5 nTPM)
- EPHB2: (tissue enhanced, 21.9 nTPM)
- EPS8L3: (group enriched, 133.8 nTPM)
- ERFL: (tissue enhanced, 2.6 nTPM)
- ERICH4: (group enriched, 40.0 nTPM)
- ERN2: (group enriched, 27.7 nTPM)
- ESCO2: (tissue enhanced, 10.3 nTPM)
- ESPNL: (tissue enhanced, 3.3 nTPM)
- ETHE1: (tissue enhanced, 239.8 nTPM)
- ETV7: (tissue enhanced, 15.0 nTPM)
- EXOC3L4: (tissue enhanced, 17.1 nTPM)
- F2RL1: (tissue enhanced, 55.6 nTPM)
- FABP1 (fatty acid binding protein 1): (group enriched, 5139.5 nTPM)
- FABP2: (tissue enriched, 517.8 nTPM)
- FABP6: (tissue enriched, 4264.5 nTPM)
- FADS6: (tissue enhanced, 13.1 nTPM)
- FAM151A (family with sequence similarity 151 member A): (group enriched, 68.2 nTPM)
- FAM3B: (tissue enhanced, 134.3 nTPM)
- FAM3D: (group enriched, 458.5 nTPM)
- FAR2: (tissue enhanced, 21.4 nTPM)
- FAXC: (tissue enhanced, 21.7 nTPM)
- FBP1: (tissue enhanced, 289.1 nTPM)
- FBXL22: (tissue enhanced, 55.6 nTPM)
- FCGBP: (tissue enhanced, 192.6 nTPM)
- FCMR: (group enriched, 56.3 nTPM)
- FCRL1: (group enriched, 7.9 nTPM)
- FCRL2: (group enriched, 19.5 nTPM)
- FERMT1 (FERM domain containing kindlin 1): (tissue enhanced, 29.9 nTPM)
- FEV: (tissue enhanced, 4.0 nTPM)
- FFAR4: (group enriched, 10.7 nTPM)
- FGF5: (tissue enhanced, 1.1 nTPM)
- FLNA: (tissue enhanced, 1114.0 nTPM)
- FLVCR1: (tissue enhanced, 18.2 nTPM)
- FNDC1: (tissue enhanced, 13.2 nTPM)
- FOLH1: (tissue enhanced, 250.9 nTPM)
- FOXA3: (group enriched, 16.4 nTPM)
- FOXD2: (tissue enhanced, 5.8 nTPM)
- FOXD3 (forkhead box D3): (tissue enhanced, 4.9 nTPM)
- FOXF1 (forkhead box F1): (tissue enhanced, 57.8 nTPM)
- FOXF2: (tissue enhanced, 33.1 nTPM)
- FOXP2: (tissue enhanced, 17.4 nTPM)
- FRMD1: (tissue enhanced, 5.3 nTPM)
- FSIP1 (fibrous sheath interacting protein 1): (group enriched, 10.3 nTPM)
- FSIP2: (group enriched, 1.3 nTPM)
- FUT2: (tissue enhanced, 41.8 nTPM)
- FUT3: (tissue enhanced, 67.6 nTPM)
- FXYD3: (tissue enhanced, 1697.0 nTPM)
- FZD5: (tissue enhanced, 17.5 nTPM)
- GAL3ST1: (group enriched, 22.9 nTPM)
- GAL3ST2: (tissue enriched, 8.8 nTPM)
- GALNT12: (tissue enhanced, 52.4 nTPM)
- GALNT5: (tissue enhanced, 12.7 nTPM)
- GALNT8: (group enriched, 29.3 nTPM)
- GALR2: (tissue enriched, 7.3 nTPM)
- GBA3 (glucosylceramidase beta 3 (gene/pseudogene)): (group enriched, 161.4 nTPM)
- GBP3: (tissue enhanced, 74.1 nTPM)
- GCNT1: (group enriched, 47.0 nTPM)
- GCNT3: (tissue enhanced, 133.9 nTPM)
- GCNT4 (glucosaminyl (N-acetyl) transferase 4): (tissue enhanced, 22.6 nTPM)
- GDA: (group enriched, 89.3 nTPM)
- GDNF: (tissue enhanced, 7.7 nTPM)
- GDPD2: (tissue enhanced, 19.6 nTPM)
- GFRA3: (tissue enhanced, 13.3 nTPM)
- GGT6: (tissue enhanced, 50.0 nTPM)
- GIMD1: (tissue enriched, 25.8 nTPM)
- GIP: (tissue enriched, 243.9 nTPM)
- GIPC2: (tissue enhanced, 35.8 nTPM)
- GK: (tissue enhanced, 82.3 nTPM)
- GLOD5: (group enriched, 9.9 nTPM)
- GLP2R: (tissue enhanced, 13.4 nTPM)
- GLRA2: (tissue enhanced, 1.5 nTPM)
- GMDS: (tissue enhanced, 99.8 nTPM)
- GNAT3: (tissue enriched, 1.7 nTPM)
- GNE: (group enriched, 45.4 nTPM)
- GPA33: (tissue enriched, 202.4 nTPM)
- GPR15: (tissue enriched, 29.4 nTPM)
- GPR15LG: (group enriched, 257.9 nTPM)
- GPR171: (tissue enhanced, 12.1 nTPM)
- GPR35 (G protein-coupled receptor 35): (tissue enhanced, 44.3 nTPM)
- GPR39: (tissue enhanced, 6.3 nTPM)
- GPR82: (group enriched, 2.5 nTPM)
- GPSM3: (group enriched, 65.3 nTPM)
- GPX2: (tissue enhanced, 422.0 nTPM)
- GRAPL (GRB2 related adaptor protein like): (tissue enhanced, 10.7 nTPM)
- GREM1: (tissue enhanced, 59.9 nTPM)
- GRIK3 (glutamate ionotropic receptor kainate type subunit 3): (tissue enhanced, 7.4 nTPM)
- GSDMB: (tissue enhanced, 71.8 nTPM)
- GSTA1: (tissue enhanced, 635.6 nTPM)
- GSTM4: (tissue enhanced, 128.0 nTPM)
- GUCA2A: (tissue enriched, 969.2 nTPM)
- GUCA2B (guanylate cyclase activator 2B): (tissue enriched, 138.2 nTPM)
- GUCY2C: (tissue enriched, 64.2 nTPM)
- HAND1: (tissue enhanced, 63.4 nTPM)
- HAND2: (tissue enhanced, 101.2 nTPM)
- HAPLN4: (group enriched, 14.5 nTPM)
- HAVCR1: (group enriched, 4.3 nTPM)
- HEPACAM2: (tissue enriched, 90.3 nTPM)
- HEPH: (tissue enhanced, 55.1 nTPM)
- HHLA2 (HHLA2 member of B7 family): (tissue enriched, 129.9 nTPM)
- HKDC1: (tissue enhanced, 50.4 nTPM)
- HLA-DMB: (tissue enhanced, 76.7 nTPM)
- HLA-DOB (major histocompatibility complex, class II, DO beta): (group enriched, 18.9 nTPM)
- HMCN2: (tissue enhanced, 37.0 nTPM)
- HNF1A: (group enriched, 13.2 nTPM)
- HNF4A: (group enriched, 96.1 nTPM)
- HNF4G (hepatocyte nuclear factor 4 gamma): (tissue enriched, 108.0 nTPM)
- HOXB13 (homeobox B13): (group enriched, 38.7 nTPM)
- HOXB5: (tissue enhanced, 16.9 nTPM)
- HOXB9: (tissue enhanced, 24.7 nTPM)
- HOXD11: (tissue enhanced, 3.3 nTPM)
- HOXD12: (tissue enhanced, 1.4 nTPM)
- HOXD13: (group enriched, 15.8 nTPM)
- HSD11B2: (group enriched, 235.5 nTPM)
- HSD17B11 (hydroxysteroid 17-beta dehydrogenase 11): (tissue enhanced, 271.8 nTPM)
- HSD17B2: (group enriched, 403.6 nTPM)
- HTR1D (5-hydroxytryptamine receptor 1D): (group enriched, 8.0 nTPM)
- HTR3A: (group enriched, 2.0 nTPM)
- HTR4: (group enriched, 8.5 nTPM)
- IGHA1: (group enriched, 6976.0 nTPM)
- IGHA2: (group enriched, 5009.9 nTPM)
- IGHD2-2: (group enriched, 2.4 nTPM)
- IGHD3-10: (group enriched, 3.5 nTPM)
- IGHD3-16: (group enriched, 2.5 nTPM)
- IGHD3-22: (tissue enhanced, 1.5 nTPM)
- IGHE: (tissue enhanced, 1.7 nTPM)
- IGHJ1: (group enriched, 344.0 nTPM)
- IGHJ2: (tissue enhanced, 148.3 nTPM)
- IGHJ4: (group enriched, 232.8 nTPM)
- IGHJ5: (tissue enhanced, 109.1 nTPM)
- IGHJ6: (group enriched, 37.6 nTPM)
- IGHM: (group enriched, 1239.2 nTPM)
- IGHV1-18: (tissue enhanced, 231.7 nTPM)
- IGHV1-2: (tissue enhanced, 432.4 nTPM)
- IGHV1-3: (tissue enhanced, 208.7 nTPM)
- IGHV1-46: (tissue enhanced, 70.3 nTPM)
- IGHV1-69: (tissue enhanced, 129.8 nTPM)
- IGHV1-69-2: (tissue enhanced, 20.7 nTPM)
- IGHV1OR15-9: (group enriched, 8.0 nTPM)
- IGHV1OR21-1: (tissue enhanced, 3.0 nTPM)
- IGHV2-5 (immunoglobulin heavy variable 2-5): (tissue enhanced, 435.1 nTPM)
- IGHV2-70D: (tissue enhanced, 34.4 nTPM)
- IGHV2OR16-5: (group enriched, 1.7 nTPM)
- IGHV3-11: (tissue enhanced, 205.9 nTPM)
- IGHV3-13: (tissue enhanced, 63.0 nTPM)
- IGHV3-15: (group enriched, 181.2 nTPM)
- IGHV3-20: (tissue enhanced, 93.4 nTPM)
- IGHV3-21: (tissue enhanced, 212.4 nTPM)
- IGHV3-23: (tissue enhanced, 1574.2 nTPM)
- IGHV3-30: (group enriched, 499.5 nTPM)
- IGHV3-33: (tissue enhanced, 997.3 nTPM)
- IGHV3-35: (group enriched, 13.2 nTPM)
- IGHV3-38: (tissue enhanced, 9.4 nTPM)
- IGHV3-48: (tissue enhanced, 484.5 nTPM)
- IGHV3-49: (tissue enhanced, 197.1 nTPM)
- IGHV3-53 (immunoglobulin heavy variable 3-53): (group enriched, 76.7 nTPM)
- IGHV3-64: (tissue enhanced, 18.4 nTPM)
- IGHV3-64D: (tissue enhanced, 135.5 nTPM)
- IGHV3-66: (tissue enhanced, 53.6 nTPM)
- IGHV3-7: (tissue enhanced, 433.4 nTPM)
- IGHV3-72: (tissue enhanced, 76.5 nTPM)
- IGHV3-73: (tissue enhanced, 132.5 nTPM)
- IGHV3-74: (tissue enhanced, 102.7 nTPM)
- IGHV3OR15-7: (tissue enhanced, 1.9 nTPM)
- IGHV3OR16-10: (tissue enhanced, 7.4 nTPM)
- IGHV3OR16-12: (group enriched, 12.9 nTPM)
- IGHV3OR16-13: (tissue enhanced, 6.6 nTPM)
- IGHV3OR16-17: (tissue enhanced, 10.7 nTPM)
- IGHV3OR16-8: (tissue enhanced, 30.0 nTPM)
- IGHV3OR16-9: (tissue enhanced, 67.4 nTPM)
- IGHV4-28: (group enriched, 42.3 nTPM)
- IGHV4-39: (tissue enhanced, 257.3 nTPM)
- IGHV4-59: (tissue enhanced, 492.0 nTPM)
- IGHV4-61: (tissue enhanced, 193.1 nTPM)
- IGHV4OR15-8: (tissue enhanced, 1.8 nTPM)
- IGHV5-10-1: (tissue enhanced, 296.2 nTPM)
- IGHV5-51: (tissue enhanced, 252.4 nTPM)
- IGHV6-1: (group enriched, 414.8 nTPM)
- IGHV7-4-1: (tissue enhanced, 91.3 nTPM)
- IGHV7-81: (tissue enhanced, 11.8 nTPM)
- IGKC: (tissue enhanced, 32939.3 nTPM)
- IGKJ1: (group enriched, 2904.4 nTPM)
- IGKJ2: (tissue enhanced, 2532.2 nTPM)
- IGKJ3: (tissue enhanced, 952.4 nTPM)
- IGKJ4: (tissue enhanced, 3075.9 nTPM)
- IGKJ5: (group enriched, 1150.9 nTPM)
- IGKV1-12: (tissue enhanced, 369.7 nTPM)
- IGKV1-16: (tissue enhanced, 261.3 nTPM)
- IGKV1-17: (tissue enhanced, 350.2 nTPM)
- IGKV1-27: (tissue enhanced, 250.5 nTPM)
- IGKV1-37: (tissue enhanced, 7.7 nTPM)
- IGKV1-39: (group enriched, 92.4 nTPM)
- IGKV1-5: (tissue enhanced, 727.5 nTPM)
- IGKV1-6 (immunoglobulin kappa variable 1-6): (tissue enhanced, 145.3 nTPM)
- IGKV1-8: (group enriched, 27.7 nTPM)
- IGKV1-9: (tissue enhanced, 400.0 nTPM)
- IGKV1D-12: (tissue enhanced, 27.4 nTPM)
- IGKV1D-13: (tissue enhanced, 97.4 nTPM)
- IGKV1D-16 (immunoglobulin kappa variable 1D-16): (tissue enhanced, 86.0 nTPM)
- IGKV1D-17: (tissue enhanced, 6.7 nTPM)
- IGKV1D-33: (group enriched, 33.8 nTPM)
- IGKV1D-37 (immunoglobulin kappa variable 1D-37 (non-functional)): (tissue enhanced, 11.9 nTPM)
- IGKV1D-39: (tissue enhanced, 2729.5 nTPM)
- IGKV1D-42: (tissue enhanced, 44.5 nTPM)
- IGKV1D-43: (tissue enhanced, 2.7 nTPM)
- IGKV1D-8: (group enriched, 4.3 nTPM)
- IGKV1OR2-108: (tissue enhanced, 35.7 nTPM)
- IGKV2-24: (tissue enhanced, 255.0 nTPM)
- IGKV2-28: (tissue enhanced, 1022.0 nTPM)
- IGKV2-30: (tissue enhanced, 590.1 nTPM)
- IGKV2-40: (tissue enhanced, 39.9 nTPM)
- IGKV2D-24: (tissue enhanced, 18.4 nTPM)
- IGKV2D-26: (tissue enhanced, 4.3 nTPM)
- IGKV2D-28: (tissue enhanced, 141.3 nTPM)
- IGKV2D-29: (tissue enhanced, 234.5 nTPM)
- IGKV2D-30: (tissue enhanced, 14.3 nTPM)
- IGKV3-11 (immunoglobulin kappa variable 3-11): (tissue enhanced, 1282.2 nTPM)
- IGKV3-15: (tissue enhanced, 734.7 nTPM)
- IGKV3-20: (tissue enhanced, 2877.1 nTPM)
- IGKV3-7: (tissue enhanced, 17.4 nTPM)
- IGKV3D-11: (tissue enhanced, 36.1 nTPM)
- IGKV3D-15 (immunoglobulin kappa variable 3D-15): (group enriched, 118.4 nTPM)
- IGKV3D-20: (tissue enhanced, 123.2 nTPM)

Gene class: Elevated expression in intestine (tissue)
